Organism: Homo sapiens
Source: TransmiR v3, ChIP-seq

Level 1: binding at a predicted promoter (63):
- hsa-mir-10396a
- hsa-mir-10401
- hsa-mir-1200
- hsa-mir-12136
- hsa-mir-126
- hsa-mir-1284
- hsa-mir-144
- hsa-mir-146a
- hsa-mir-151a
- hsa-mir-155
- hsa-mir-1976
- hsa-mir-29b-2
- hsa-mir-29c
- hsa-mir-3142
- hsa-mir-3186
- hsa-mir-3198-1
- hsa-mir-330
- hsa-mir-33a
- hsa-mir-3605
- hsa-mir-3648-1
- hsa-mir-3648-2
- hsa-mir-3666
- hsa-mir-3679
- hsa-mir-3927
- hsa-mir-3978
- hsa-mir-4257
- hsa-mir-4304
- hsa-mir-4420
- hsa-mir-4422
- hsa-mir-4425
- hsa-mir-4437
- hsa-mir-4472-2
- hsa-mir-451a
- hsa-mir-4522
- hsa-mir-4632
- hsa-mir-4645
- hsa-mir-4663
- hsa-mir-4701
- hsa-mir-4706
- hsa-mir-4732
- hsa-mir-4755
- hsa-mir-4772
- hsa-mir-4773-2
- hsa-mir-5186
- hsa-mir-5194
- hsa-mir-548ax
- hsa-mir-548f-2
- hsa-mir-5584
- hsa-mir-5698
- hsa-mir-5787
- hsa-mir-582
- hsa-mir-606
- hsa-mir-612
- hsa-mir-6512
- hsa-mir-6516
- hsa-mir-652
- hsa-mir-6724-1
- hsa-mir-6724-3
- hsa-mir-6741
- hsa-mir-6784
- hsa-mir-6859-1
- hsa-mir-7-3
- hsa-mir-7846

Level 2: binding at a promoter supported by high-throughput data (19):
- hsa-mir-1236
- hsa-mir-223
- hsa-mir-30b
- hsa-mir-30d
- hsa-mir-3153
- hsa-mir-4461
- hsa-mir-4485
- hsa-mir-4518
- hsa-mir-4727
- hsa-mir-4738
- hsa-mir-4748
- hsa-mir-638
- hsa-mir-6793
- hsa-mir-6816
- hsa-mir-6846
- hsa-mir-6847
- hsa-mir-6878
- hsa-mir-6889
- hsa-mir-7848

Transcription factor: NR4A1 (nuclear receptor subfamily 4 group A member 1)
